Organism: Homo sapiens
Source: Enrichr library Rare Diseases AutoRIF Gene Lists
Set type: genes associated with a disease
Resource: https://amp.pharm.mssm.edu/geneshot/

Genes (14):
CD68, CXCL8, VCAM1, CAD, CD4, MKI67, NES, KY, RAN, UST, CCL11, ECD, ICAM1, POLE

Gene list: Chronic lymphocytic inflammation with pontine perivascular enhancement responsive to steroids
